# regulation of canonical Wnt signaling pathway (GO:0060828)

Organism: Mus musculus
Source: miEAA, GO Annotations indirect mature

microRNAs (79):
- mmu-let-7b-5p
- mmu-miR-10a-5p
- mmu-miR-10b-5p
- mmu-miR-1187
- mmu-miR-1195
- mmu-miR-1198-5p
- mmu-miR-124-3p
- mmu-miR-126a-3p
- mmu-miR-128-3p
- mmu-miR-129-5p
- mmu-miR-136-5p
- mmu-miR-139-5p
- mmu-miR-149-5p
- mmu-miR-150-5p
- mmu-miR-155-5p
- mmu-miR-15a-5p
- mmu-miR-181a-5p
- mmu-miR-188-3p
- mmu-miR-1894-5p
- mmu-miR-1912-3p
- mmu-miR-1a-3p
- mmu-miR-205-5p
- mmu-miR-206-3p
- mmu-miR-223-3p
- mmu-miR-24-3p
- mmu-miR-26a-5p
- mmu-miR-297a-5p
- mmu-miR-297b-5p
- mmu-miR-297c-5p
- mmu-miR-3057-3p
- mmu-miR-3065-5p
- mmu-miR-3082-5p
- mmu-miR-3089-5p
- mmu-miR-30a-5p
- mmu-miR-30b-5p
- mmu-miR-30c-5p
- mmu-miR-30d-5p
- mmu-miR-30e-5p
- mmu-miR-3113-5p
- mmu-miR-324-3p
- mmu-miR-339-5p
- mmu-miR-340-5p
- mmu-miR-343
- mmu-miR-344d-3p
- mmu-miR-344e-3p
- mmu-miR-3473c
- mmu-miR-34b-5p
- mmu-miR-375-3p
- mmu-miR-384-5p
- mmu-miR-410-3p
- mmu-miR-466a-5p
- mmu-miR-466d-5p
- mmu-miR-466e-5p
- mmu-miR-466g
- mmu-miR-466h-5p
- mmu-miR-466i-3p
- mmu-miR-466i-5p
- mmu-miR-466j
- mmu-miR-466k
- mmu-miR-466l-5p
- mmu-miR-466m-5p
- mmu-miR-466n-5p
- mmu-miR-466p-5p
- mmu-miR-5101
- mmu-miR-511-3p
- mmu-miR-5110
- mmu-miR-5127
- mmu-miR-5135
- mmu-miR-532-3p
- mmu-miR-654-3p
- mmu-miR-669m-5p
- mmu-miR-672-5p
- mmu-miR-694
- mmu-miR-706
- mmu-miR-742-3p
- mmu-miR-758-3p
- mmu-miR-7b-5p
- mmu-miR-804
- mmu-miR-9-5p
